Gene set: SKES1 BONE
Species: Homo sapiens
Database: Enrichr library Cancer Cell Line Encyclopedia
Set type: genes highly expressed in a cancer cell line relative to other lines
Resource: https://portals.broadinstitute.org/ccle/home

Genes (250):
ACACB, ACTN2, ADGRA1, ADRA1D, ADRB1, AKAP7, AKNAD1, AMBN, AMER2, ANKRD34A, ANKRD45, ANKRD7, APCDD1, ARC, ARPP21, ASB12, ASIP, ATG10, ATP11C, ATP1B2, ATP2B3, BCL11B, BFSP1, BHLHE22, BRINP1,
BTBD17, C4orf36, C6, CACNA1G, CACNB2, CAMK1G, CARHSP1, CCDC171, CCDC8, CCK, CDH8, CEACAM21, CHD3, CLCA1, CLUL1, CPB2, CPNE4, CRYGS, CUX2, CYP4F22, CYYR1, DAB1, DCAF12L2, DCC, DCHS2,
DENND2C, DIRC3, DKK2, DLG2, DMRT1, DNAJB13, DPYSL5, DRAXIN, DTNBP1, EBF3, EGFLAM, EMCN, EMILIN3, ENPEP, ENPP3, EPB41, EPHA3, ERCC6L2-AS1, EWSAT1, FANCC, FAT3, FAT4, FBN3, FCGRT, FLJ33996,
FNDC1, GAS1, GNA14, GPR17, GRIK3, GRM2, GRM8, GRP, HOTAIR, HOXC11, HOXC12, HOXD13, HS3ST4, HSD11B1L, IGF1, IGF2BP1, IL11RA, ITM2A, JAKMIP2, KCNA2, KCNAB3, KCNE3, KCNH5, KCNJ4, KCNN1,
KDSR, KL, KLRA1P, KMO, L1TD1, LCE1B, LDB2, LDHAL6A, LINGO1, LIPI, LKAAEAR1, LMO3, LOC100128640, LOC100128977, LOC100379224, LOC100505746, LOC100505797, LOC100505960, LOC100505971, LOC100506013, LOC100506189, LOC100506267, LOC100506331, LOC100506380, LOC100506425,
LOC100506870, LOC100507513, LOC100507520, LOC253962, LOC255480, LOC283392, LOC284600, LOC401463, LRFN5, LRRC39, LRRC4, LRRC4C, LSAMP, MAB21L3, MACROH2A2, MAFB, MALRD1, MAPK4, MAPT, MEIOB, MFAP4, MRO, MYO1H, MYOM2, NAB2,
NCKAP1L, NDST4, NEFH, NELL2, NEUROD6, NKX2-2, NKX3-2, NKX6-1, NPW, NPY, NPY1R, NPY5R, NR0B1, NUP188, NXPH2, OLFML3, OPCML, OTX2, OTX2-AS1, PALM3, PARP11, PAX7, PCDH17, PCSK2, PDS5B,
PENK, PGLYRP2, PGM5-AS1, PHOSPHO1, PKP1, PLA2G3, PLCXD2, POU3F1, POU3F2, POU4F1, PPP1R1A, PRAC1, PRAC2, PRKG2, PRND, PROK2, PRSS35, PTGER3, PTPN5, PURG, QRFPR, RAX, RBM11, RERGL, RFPL1S,
RNF175, RP1-177G6.2, RYR2, SAG, SCNN1G, SECISBP2, SFRP2, SIAH3, SLC16A11, SLC24A3, SLC26A10P, SLC35F1, SLC7A3, SLCO5A1, SLITRK3, SNORC, SOX1, SOX11, SOX6, SPATA45, SPATA6L, SPHKAP, SRRM4, SYCP1, SYNPR,
TAFA2, TAFA5, TARBP2, TBX5, TDRD1, TEAD2, TFAP2B, TG, TMEFF2, TMEM132B, TRAV6, TRMT9B, TRPM4, TSPAN11, TTLL6, UBE3D, UCK1, ULBP1, UTS2, WWOX, ZIC3, ZNF300P1, ZNF560, ZNF718, ZNF876P
